# Fanconi renotubular syndrome 1

Organism: Xenopus laevis
Source: Alliance of Genome Resources disease annotations
Evidence codes: IEA electronic annotation

A Fanconi syndrome that has material basis in heterozygous mutation in the GATM gene on chromosome 15q21.

Associated genes (2):
- gatm.S (glycine amidinotransferase (L-arginine:glycine amidinotransferase) S homeolog): implicated via orthology, IEA based on GATM (Hsa)
- gatm.L (glycine amidinotransferase (L-arginine:glycine amidinotransferase) L homeolog): implicated via orthology, IEA based on GATM (Hsa)

Identifier: DOID:0080757
Synonyms: FRTS1
Parent terms: is a autosomal dominant disease; is a Fanconi syndrome
